Organism: Homo sapiens
Source: miEAA, miRPathDB GO Biological process mature

microRNAs (1):
hsa-miR-30a-3p

microRNA set: engulfment of apoptotic cell
